Organism: Homo sapiens
Source: miEAA, miRTarBase mature

microRNAs (9):
hsa-miR-1301-5p, hsa-miR-138-2-3p, hsa-miR-15b-5p, hsa-miR-21-5p, hsa-miR-4326, hsa-miR-6502-5p, hsa-miR-6780a-3p, hsa-miR-6881-3p, hsa-miR-7111-3p

microRNA set: VPS13A
